Rectilinear intracellular accumulation of autofluorescent lipopigment storage material
Homo sapiens, Human Phenotype Ontology gene annotations

An intracellular accumulation of autofluorescent lipopigment storage material in a straight or rectilinear pattern.

Identifier: HP:0003226
Synonyms: Rectilinear profiles ultrastructurally
Parent terms: is a Intracellular accumulation of autofluorescent lipopigment storage material

Genes with this phenotype in their diseases (3):
- DNAJC5 (DnaJ heat shock protein family (Hsp40) member C5): ceroid lipofuscinosis, neuronal, 4 (Kufs type) (OMIM:162350)
- CLN6 (CLN6 transmembrane ER protein): ceroid lipofuscinosis, neuronal, 6B (Kufs type) (OMIM:204300)
- CLN5 (CLN5 lysosomal BMP synthase): neuronal ceroid lipofuscinosis 5 (OMIM:256731)
